Organism: Macaca mulatta
Source: Gene Ontology annotations
Aspect: molecular function
Evidence codes: IBA biological aspect of ancestor; IEA electronic annotation

Genes annotated directly (1):
- MGMT (O-6-methylguanine-DNA methyltransferase): enables, IEA; IBA

GO term: methylated-DNA-[protein]-cysteine S-methyltransferase activity
Catalysis of the reaction: DNA (containing 6-O-methylguanine) + (protein)-L-cysteine = DNA (without 6-O-methylguanine) + protein S-methyl-L-cysteine.
Identifier: GO:0003908
Synonyms: DNA-6-O-methylguanine:[protein]-L-cysteine S-methyltransferase activity; MGMT
Parent terms: is a S-methyltransferase activity; is a protein methyltransferase activity
